Organism: Rattus norvegicus
Source: Rat Genome Database disease ontology annotations
Evidence codes: ISO sequence orthology

Genes annotated directly (1):
- M1ap (meiosis 1 associated protein): ISO from OMIM; ISO from ClinVar PMID:25741868

Disease: spermatogenic failure 48
A spermatogenic failure that is characterized by impaired spermatogenesis, primarily occurring at meiosis that has material basis in homozygous or compound heterozygous mutation in M1AP on chromosome 2p13.1.
Identifier: DOID:0112176
Synonyms: M1AP-related condition; SPGF48
Parent terms: is a autosomal recessive disease; is a spermatogenic failure; is a azoospermia
